Organism: Canis lupus familiaris
Source: Gene Ontology annotations
Aspect: cellular component
Evidence codes: IBA biological aspect of ancestor; IEA electronic annotation

Genes annotated directly (2):
- CLPP (caseinolytic mitochondrial matrix peptidase proteolytic subunit): part of, IBA; IEA
- CLPX (caseinolytic mitochondrial matrix peptidase chaperone subunit X): part of, IEA

GO term: endopeptidase Clp complex
A protein complex comprised of members of the ClpX, ClpC, ClpD, ClpP or ClpR protein families. ClpPs are the proteolytic subunit of active complexes, and ClpA and ClpX form the regulatory subunits. Enzymatically active and inactive complexes can form.
Identifier: GO:0009368
Parent terms: is a catalytic complex
Child terms with annotated genes: mitochondrial endopeptidase Clp complex (1)
